microRNA set: DENND2C
Species: Homo sapiens
Database: miEAA, miRTarBase mature

microRNAs (33):
hsa-miR-122-5p hsa-miR-1228-3p hsa-miR-127-5p hsa-miR-143-5p hsa-miR-25-3p hsa-miR-25-5p hsa-miR-32-5p hsa-miR-329-3p hsa-miR-362-3p hsa-miR-363-3p hsa-miR-367-3p hsa-miR-377-5p hsa-miR-3941 hsa-miR-4276 hsa-miR-4325 hsa-miR-4537 hsa-miR-455-3p hsa-miR-4786-3p hsa-miR-4789-3p hsa-miR-510-3p hsa-miR-5190 hsa-miR-570-3p hsa-miR-603 hsa-miR-6086 hsa-miR-6499-3p
hsa-miR-6516-5p hsa-miR-658 hsa-miR-6768-5p hsa-miR-7703 hsa-miR-7843-3p hsa-miR-8485 hsa-miR-92a-3p hsa-miR-92b-3p
